Organism: Mus musculus
Source: Mouse Genome Informatics, Mammalian Phenotype annotations of single-gene genotypes

Genes whose perturbation gives this phenotype (12):
- Ptch1 (patched 1): Ptch1<wig>/Ptch1<wig> PMID:21305688
- Neurog2 (neurogenin 2): Neurog2<tm1Fgu>/Neurog2<tm1Fgu> PMID:9539123
- Phox2b (paired-like homeobox 2b): Phox2b<tm1Jbr>/Phox2b<tm1Jbr> PMID:10360575
- Rdh10 (retinol dehydrogenase 10 (all-trans)): Rdh10<trex>/Rdh10<trex> PMID:17473173
- Hoxa1 (homeobox A1): Hoxa1<tm1Mrc>/Hoxa1<tm1Mrc> PMID:1346922
- Eya1 (EYA transcriptional coactivator and phosphatase 1): Eya1<tm1Rilm>/Eya1<tm1Rilm> PMID:10471511
- Erbb2 (erb-b2 receptor tyrosine kinase 2): Erbb2<tm1Gne>/Erbb2<tm1Gne> PMID:9362461; Erbb2<tm1Haus>/Erbb2<tm1Haus> PMID:7477377
- Foxi3 (forkhead box I3): Foxi3<tm1.2Akg>/Foxi3<tm1.2Akg> PMID:26550799
- Wt (waltzer-type): Wt/Wt PMID:5814491
- Egr2 (early growth response 2): Egr2<tm4Pch>/Egr2<tm4Pch> PMID:18524893
- Erbb4 (erb-b2 receptor tyrosine kinase 4): Erbb4<tm1Grl>/Erbb4<tm1Grl> PMID:7477376
- Bdnf (brain derived neurotrophic factor): Bdnf<tm1(Ntf3)Pern>/Bdnf<tm1(Ntf3)Pern> PMID:12620975

Further genes annotated to more specific terms (7):
- Chrd (chordin)
- Hoxb2 (homeobox B2)
- Ntf3 (neurotrophin 3)
- Ntf5 (neurotrophin 5)
- Ntrk2 (neurotrophic tyrosine kinase, receptor, type 2)
- Phox2a (paired-like homeobox 2a)
- Pou4f1 (POU domain, class 4, transcription factor 1)

Phenotype: abnormal geniculate ganglion morphology
any structural anomaly of the group of sensory neuron cell bodies associated with the facial nerve (seventh cranial nerve)
Identifier: MP:0001082
Synonyms: abnormal cranial ganglion VII morphology; abnormal geniculate ganglia morphology; abnormal geniculate ganglion of facial (VII) nerve morphology
Parent terms: is a abnormal sensory ganglion morphology; is a abnormal cranial ganglia morphology
Child terms with annotated genes: small geniculate ganglion (9)
